# MAX (MYC associated transcriptional regulator X)

Organism: Homo sapiens
Source: ChEA3 tissue library, skin
Content: genes co-expressed with the factor in samples of this tissue

Co-expressed genes (300):
HMGB1P23, RP11-886H22.1, CENPUP2, CYCSP38, NME8, OR5P1P, MAP3K19, KIR2DL4, CYP2C8, AC114812.9, RP11-715G15.2, OR7E155P, RNFT1P2, NANOGP4, PRELID3BP5, MRPS36P4, NCAPGP2, MTCO1P21, RP3-382I10.2, SRSF9P1, AC018641.7, SFTPA1, UQCRFS1P3, TCP11X2, ZDHHC20P3,
ENKUR, RP11-141C7.3, DSCAML1, RP11-434C1.6, OR7E37P, RP11-550I15.1, RP11-794P6.2, ANKDD1B, NUTM2F, RP11-129G17.2, LRRC18, WFDC6, C11orf16, WDR49, PRDX3P4, DRC1, RP5-1092L12.2, ZSCAN5DP, RP4-735N21.1, SPAG6, CFAP99, ANKRD66, CFAP77, MORN5, PTPRT,
WDR38, OR7E36P, LRGUK, ZDHHC11B, OR10D1P, TPT1P3, DNAH9, C1orf87, CA10, HNRNPDP1, TCP11X1, OR8R1P, STOML3, OR4C4P, CCDC187, AC073464.11, AKAP14, KB-1562D12.3, OR52B4, RP11-366L18.1, PLEKHG7, CIMIP2B, CP, DNAAF1, RP11-553D4.2,
TPT1P12, RGS22, RSPH1, TUBA4B, VWA3B, MS4A15, PIH1D2, RHOXF1, DNAH6, DTX2P1, CFAP47, ENO4, FAM81B, SAXO2, THAP12P7, CIBAR2, LRRC23, CTC-535M15.1, SCGB3A1, RPEL1, CCDC180, MUC4, ZNF862, RP11-255E6.5, COQ10A,
AQP4, FANK1, NUS1P2, CFAP45, CYP2B7P, SPAG17, CFAP206, ABHD17AP1, CFAP210, OR52H2P, CFAP58, HMGB3P7, RP4-635A23.3, SLC5A7, SERPINI2, CDHR3, RP11-311B14.1, DUSP18, CAPSL, EGFEM1P, OR2W2P, DRC7, CXCL17, SLC34A2, ERICH3,
KRT16P2, HLA-DMA, KATNBL1P6, SPCS2P3, DTHD1, RP11-748H22.2, LRCH4, ECT2L, HCG27, RP3-407E4.3, RP11-468N14.11, DRC5, RP11-191A15.1, SETP14, WFDC2, RP1, DUXAP1, GOLGA2P3Y, DNAH5, HLA-J, IL5RA, SCGB1A1, SLFN14, RP11-1280N14.3, CNTNAP3P2,
SP140, CLEC18B, CNTN5, RP11-428G5.6, RPL7P32, ERP27, RPL21P54, MED12, AC074367.1, HNRNPA1P17, SPEF2, DNAI4, PPP1R36, CLXN, RP11-481N16.1, RP11-382A20.1, DRD1, RP13-644M16.1, VWA3A, AC104978.1, ALMS1, TPM3P7, C6, HYDIN, CCDC60,
RP11-566K19.5, CFAP43, ENPP7P2, SNTN, HSP90AB3P, CFAP91, DYDC2, CTC-441N14.4, TMEM132C, CTAGE15, KCNN3, MEPE, OR2D2, AP000687.1, PLEKHS1, PRG2, SFTPB, MUC16, CCDC39, AC114812.10, ARX, RP3-437C15.1, CDY6P, DNAH12, DNAH10,
DNAAF11, FRRS1, KIAA0825, RP11-308N19.5, CIMIP1, DNAH3, NDNF, RP11-1277A3.2, AKTIP, BNIP3P33, DNAAF3, KNDC1, ECRG4, RAB40AL, RP4-733B9.1, LOC102723475, FAM13C, MED21, RHOXF2, ASB9P1, RP11-507K12.1, RP11-432F4.2, SMIM35, OR7E7P, IFNA21,
RP11-639F1.3, IQCH, STOX1, E2F8, CLIC5, GJE1, RP11-287D1.3, NXF2B, KIAA1217, FOXJ1, DNAH7, CYP11A1, RP11-208G20.3, RPS24P14, SH3D19, MAB21L2, BPIFB1, RRP7BP, RP3-382I10.3, AC012358.4, DCDC1, MROH9, TMEM164, RPS3AP47, OR52B5P,
ZBBX, LMO2, FIGN, FRMPD2, TEKT3, AC018463.4, TRAPPC2P2, ZNF736, UCN3, CFAP276, RP11-452N17.1, MTCO3P11, MRTFB, PTPN20, ANKFN1, CCDC17, C5orf52, RPL29P3, NUAK2, ZNF474, RFX3, LRRC46, CFAP73, DNAH1, UBIAD1,
CFAP126, CYP4B1, PHACTR4, DMD, AC007875.2, KDM6B, CYP4Z2P, SMAP2, MTCO1P8, NPM1P24, CLDN9, PLGLB1, OR51A7, FAM174B, COL4A3, GTF2IP1, DPPA3P2, PPP1R10, GNA14, FOLR1, RP11-251G23.2, LRRIQ1, RP11-326L17.1, CFAP65, SLC9C2
